Organism: Homo sapiens
Source: KEA3, STRING library
Content: functional partners from STRING

Associated proteins (1128):
A1BG-AS1 ABCB1 ABCC1 ABCD2 ABL1 ACE ACTB ACTG1 ACTN1 ACTN2 ADAM12 ADAM17 ADAMTS4 ADAMTSL4 ADAP1 ADCY1 ADCY2 ADCY3 ADCY4 ADCY5 ADCY6 ADCY7 ADCY8 ADCY9 ADRA1A
ADRA1D ADRA2A ADRA2B ADRA2C ADRB1 ADRB2 AFAP1 AGER AGTR1 AIF1 AKAP5 AKR1B1 AKT1 ALB ALOX5 ANXA2 ANXA7 AP2A1 APBB2 APC APC2 APOE APP APPL1 APTX
AR ARAF ARHGAP1 ARHGAP15 ARHGAP26 ARHGEF25 ARRB2 ASAP1 ASCL2 ASF1A ASMT ASPM ATF1 ATF2 ATF3 ATF4 ATF6B ATL2 ATM ATP2A3 ATP2B1 ATP2B2 ATP2B4 ATP6AP1 ATXN1
ATXN1L AVP AXIN2 BAP1 BCAR1 BCL10 BCL11B BCL2L1 BCL6 BDNF BIN2 BLK BLM BLNK BLVRA BMAL1 BPTF BRAF BTK C1QB CA10 CA4 CABIN1 CABLES1 CACNA1A
CACNA1B CACNA1C CACNA1D CACNA1E CACNA1G CACNA1H CACNA2D3 CACNB1 CACNB2 CACNB3 CACNB4 CACNG3 CACNG5 CACNG8 CADPS2 CALB1 CALCA CALM1 CALM3 CAMK2A CAMK2B CAMK2D CAMK2G CARD10 CARD11
CARD14 CARHSP1 CARMIL1 CASK CASP1 CASP3 CASP7 CASP9 CASR CAT CAVIN3 CBFB CBLN1 CBX1 CBX3 CBX5 CCL2 CCN2 CCND1 CCND2 CCR2 CCR5 CD19 CD22 CD247
CD28 CD300A CD38 CD3D CD3E CD40 CD44 CD48 CD5 CD52 CD53 CD69 CD72 CD74 CD79A CD79B CD81 CD86 CD8B CD99L2 CDC25A CDC42 CDH1 CDH22 CDK1
CDKN2A CEBPB CEL CELF2 CFAP95 CFTR CGRRF1 CHAT CHCHD2 CHRM3 CHST8 CHUK CISH CKM CLEC11A CLOCK CNKSR2 CNN1 CNN2 CNN3 CNTNAP4 CNTNAP5 COG7 COL16A1 COL1A1
COL4A6 COMMD7 COPS7B COQ8A CORO1A CORO2B CPAP CPLX1 CPNE5 CPXM2 CR2 CREB1 CREB3 CREB3L1 CREB3L2 CREB3L3 CREB3L4 CREB5 CREBBP CRK CRLF3 CRTAC1 CSF2 CSF2RB CSF3
CSF3R CSNK1A1 CSNK1D CSNK2B CSRNP2 CSRP3 CTBP1 CTLA4 CTNNB1 CXCL8 CXCR4 CYBB CYCS CYFIP1 CYFIP2 CYTH2 CYTIP DAB2 DAB2IP DACT1 DACT2 DACT3 DAG1 DCTN5 DDIT3
DECR1 DENND1B DGKA DGKG DGKZ DICER1 DISC1 DLG1 DLG2 DLG3 DLG4 DLG5 DLGAP1 DNAJB1 DNAJC10 DNMT1 DNMT3A DNMT3B DNMT3L DOCK2 DOK6 DOT1L DPP6 DPYSL5 DRD3
DRG1 DTNA DUSP1 DUSP12 DUSP23 DVL1 DVL2 DVL3 DYNLL1 EARS2 EDN1 EEF2K EGF EGFR EGLN1 EGLN2 EGLN3 EGR1 EHMT2 EIF4E EIF4EBP1 EIF6 ELANE ELK1 ELMO1
EMD EMP3 EP300 EPB41 EPB41L4A EPB42 EPHB1 ERBB4 ERCC2 ERMN ERN2 ERP44 ESR1 EVI2A EVI2B EWSR1 EZH2 EZR F13A1 F2R FAM117A FBXW7 FCER2 FCGR3A FGF2
FGR FHIT FKBP1A FKBP2 FKBP6 FLII FLT3 FN1 FOS FOSB FOXO1 FOXO3 FOXS1 FUS FXR2 FYB1 FYN FZD4 FZD6 GABRA1 GABRB2 GABRG2 GAD2 GALNTL5 GAP43
GAPDH GATA2 GCM2 GCNT1 GEN1 GFI1 GFI1B GGA2 GGT1 GGT2P GGTLC3 GJA1 GJA10 GJA3 GJA4 GJA5 GJA8 GJA9 GJB1 GJB2 GJB3 GJB4 GJB5 GJB6 GJB7
GJC1 GJC2 GJC3 GJD2 GJD3 GJD4 GLT1D1 GMFG GNA11 GNA12 GNA13 GNA14 GNA15 GNAI1 GNAI2 GNAI3 GNAO1 GNAQ GNAS GNAT3 GNAZ GNB1 GNB2 GNB3 GNB4
GNB5 GNG10 GNG11 GNG12 GNG13 GNG2 GNG3 GNG4 GNG5 GNG7 GNG8 GNGT1 GNGT2 GNRH1 GOT1 GPR176 GPR183 GPR61 GRAP GRAP2 GRAPL GRB2 GRHL1 GRHL2 GRHL3
GRIA1 GRIA2 GRIA3 GRIA4 GRID2IP GRIK1 GRIK3 GRIK5 GRIN1 GRIN2A GRIN2B GRIN2D GRINA GRIP1 GRIP2 GRK2 GRM1 GRM2 GRM3 GRM4 GRM5 GRPR GSK3A GSK3B GSTA4
GSTM4 GTF2I GUCA1C GUCY2C GUCY2D GUCY2F GUK1 GYS1 GYS2 GZMA GZMK H1-0 H1-1 H1-5 H1-8 H2AC18 H2AC20 H2AZ1 H2BC21 H3-3A H3-7 H3C1 H3C3 H3C4 H3C6
HABP4 HCFC1 HCK HCLS1 HDAC1 HDAC2 HELZ HINT1 HLA-DOB HLA-DPA1 HLA-DRA HMG20B HMGB1 HNRNPD HOMER1 HOXC8 HRAS HRH2 HS3ST2 HSP90AA1 HSPA4 HTR2A HTR3A IBTK ICAM1
IER3 IFNAR2 IGF1 IGF1R IGF2BP2 IGF2BP3 IGFBP3 IKBKB IKBKE IKBKG IKZF1 IL10RA IL16 IL1B IL1R2 IL2 IL2RB IL2RG IL3 IL6 ING2 ING3 INPP5D INS INSR
IPCEF1 IQCB1 IQGAP2 IRAG2 IRAK1BP1 IRF4 IRF8 IRS1 IRS2 ITGAL ITGAM ITGB1 ITGB2 ITGB3 ITGB4 ITGB5 ITGB6 ITGB7 ITGB8 ITK ITPKA ITPKB ITPR1 ITPR2 ITPR3
JAK1 JAK2 JAK3 JAKMIP1 JMJD6 JUN KCNA3 KCNA5 KCNAB1 KCNAB2 KCNC1 KCNG4 KCNJ6 KCNJ9 KCNMA1 KCNN1 KDM1A KDM1B KDM4A KDM4C KDM6A KEAP1 KIT KLHL6 KLRK1
KMT2B KMT2D KPNA2 KRAS LAPTM5 LCK LCP1 LCP2 LDB3 LEF1 LEMD2 LEMD3 LIN54 LIN7B LIN7C LINGO3 LLGL2 LMNB1 LMO2 LNX1 LOC102724560 LPIN1 LPIN2 LPIN3 LRGUK
LRIT1 LSP1 LST1 LY86 LYN MAGI3 MAL MALT1 MAP2K1 MAP4K1 MAP4K4 MAPK1 MAPK10 MAPK3 MAPK6 MAPK8 MAPT MARCKS MAVS MAZ MBD2 MBP MDM2 MEF2C MINK1
MKI67 MLC1 MMACHC MNDA MORF4L1 MPDZ MPP1 MPP2 MPP3 MPP4 MPP7 MRAS MSX2 MTNR1A MTNR1B MTOR MVP MYC MYH1 MYH10 MYH11 MYH13 MYH14 MYH15 MYH2
MYH3 MYH4 MYH6 MYH7 MYH7B MYH8 MYH9 MYNN MYO10 MYO15A MYO16 MYO18A MYO18B MYO19 MYO1A MYO1B MYO1C MYO1D MYO1E MYO1F MYO1G MYO1H MYO3A MYO3B MYO5A
MYO5B MYO5C MYO6 MYO7A MYO7B MYO9A MYO9B NALCN NCAM1 NCF1 NCF2 NCF4 NCKAP5L NDRG3 NDUFAB1 NECAB1 NEDD4 NEFL NELL2 NEUROD4 NFATC2 NFE2L2 NFKB1 NFKB2 NFKBIA
NGF NKAPL NKX2-1 NLRC3 NOS1 NOS2 NOS3 NOTCH1 NPAS2 NPHS1 NPR1 NPR2 NR3C1 NR4A3 NRAS NRG2 NRG3 NRG4 NRGN NRIP3 NRK NRXN1 NUMB OCLN OGDHL
OGG1 OIP5 OLIG1 OLR1 OR5K3 P2RY8 PA2G4 PAG1 PALS1 PALS2 PARD3 PARD3B PARK7 PARP4 PARVG PATJ PAX3 PAX8 PC PCDHA1 PDE11A PDE1B PDE4B PDE8A PDGFB
PDIA3 PDK2 PDLIM2 PDLIM5 PDLIM7 PDPK1 PDZD2 PDZD4 PDZRN4 PEBP1 PECAM1 PEDS1 PFKFB1 PFKFB2 PFKFB3 PFKFB4 PFN2 PGR PHACTR1 PHF21A PHLPP1 PHLPP2 PI3 PICK1 PIK3CA
PIK3CD PIK3CG PIK3R1 PIK3R2 PIK3R3 PIK3R5 PIN1 PITPNA PITPNB PITPNC1 PITPNM1 PITPNM2 PITPNM3 PITX1 PKM PKN1 PLA2G4A PLA2G4B PLA2G4C PLA2G4D PLA2G4E PLA2G4F PLA2G6 PLCB1 PLCB2
PLCB3 PLCB4 PLCD1 PLCD3 PLCD4 PLCE1 PLCG1 PLCG2 PLCH1 PLCL2 PLCXD3 PLCZ1 PLD1 PLD2 PLEC PLEK PLEKHH3 PNPLA6 PNPLA7 POC1B POTEF POU2AF1 PPARA PPARG PPM1A
PPP1CA PPP1CB PPP1CC PPP1R14A PPP1R16B PPP1R1A PPP2CA PPP2CB PPP2R1A PPP2R1B PPP2R5E PPP3CA PPP3CB PPP3CC PPP3R1 PPP3R2 PRKAR1A PRKAR1B PRKAR2A PRKAR2B PRKCA PRKCD PRKCE PRKCG PRKCH
PRKCQ PRKCZ PRKD1 PRKD2 PRKD3 PRMT6 PRPF31 PRRT2 PRXL2B PSMA6 PTAFR PTBP1 PTEN PTGS2 PTH PTH2 PTK2 PTK2B PTPA PTPN11 PTPN5 PTPN6 PTPRA PTPRC RAB20
RAB33A RAC2 RACK1 RADIL RAF1 RAG1 RALBP1 RAPGEF5 RARB RASA1 RASA3 RASAL2 RASAL3 RASGRP1 RASGRP2 RASGRP3 RASIP1 RASSF2 RB1 RBBP6 RBCK1 RBL2 RCOR1 RCSD1 RDH11
RELA REN RGS1 RGS18 RGS2 RGS20 RGS4 RGS7 RHOA RIGI RIMS3 RIPK4 RNASE6 RNF17 RNF182 RNF31 ROCK1 RPL13A RPS6KB1 RRAD RRAGA RRAS RRAS2 RUNX1 RUNX2
RUVBL2 SAMSN1 SAP30BP SASH3 SATB1 SCARB2 SCGN SCN8A SCNN1A SCNN1B SCNN1G SCTR SDC2 SDC4 SDK1 SELL SERPINE1 SETD1A SETD7 SHANK1 SHANK2 SHC1 SHCBP1 SIRT1 SIRT2
SIRT5 SIRT6 SLA SLC15A4 SLC18A2 SLC24A2 SLC25A12 SLC28A2 SLC2A1 SLC2A4 SLC46A3 SLC6A3 SLC6A6 SLC8A2 SLC8A3 SLC9A1 SLC9A2 SLC9A9 SMARCA1 SMYD2 SNAP23 SNAP25 SNCA SNCB SNCG
SOD1 SORCS3 SOS1 SOX14 SPECC1L SPEF2 SPHK1 SPHK2 SPI1 SPIB SPOCK2 SPP1 SPRED1 SPRY2 SPTAN1 SRA1 SRC SREBF1 SRSF10 SRSF2 SSTR2 SSTR3 ST6GAL1 ST6GALNAC4 STAP1
STAT1 STAT3 STAT5A STAT5B STX4 STXBP1 STXBP2 STXBP3 SUCLG1 SULT1A1 SULT1A2 SULT1A3 SUMO2 SYK SYNE1 SYNGAP1 SYT14 SYT16 SYT2 SYT4 SYT6 TAC1 TAF15 TAF9B TAGLN
TAGLN3 TAL1 TAMALIN TANC2 TAS1R3 TAT TBC1D16 TBK1 TBXA2R TCF7 TCF7L1 TCF7L2 TCIRG1 TERF1 TFEB TGFB1 TGFBR1 TGFBR2 TGM1 TIAM1 TIMCC TLR2 TLR4 TMBIM4 TMEM108
TMTC1 TMTC2 TNF TNFAIP2 TNFAIP3 TNFRSF13B TNFRSF1A TNFSF11 TNFSF13B TNIK TOP2A TOP2B TP53 TP53BP1 TPM1 TPM2 TRAF3 TRAF6 TRAF7 TRIM41 TRPA1 TRPC1 TRPC3 TRPC4 TRPC5
TRPC6 TRPC7 TRPV4 TSC1 TSPAN8 TTF1 TTF2 TUFT1 TYR UBA6 UBASH3A UBASH3B UBE2L3 UCHL5 USP24 USP34 USP9X VAPA VAV1 VAV3 VCAM1 VDR VEGFA VPS45 VRK1
VSTM2B VTN VWC2 WDFY4 WDR31 WDR5 WDR64 WDTC1 WIPF2 WNT2 WNT3A WNT5A WNT7B WRN YWHAG YWHAZ ZAP70 ZDHHC9 ZEB1 ZFPM2 ZIC4 ZMYM2 ZMYM3 ZMYND8 ZNF300
ZNF488 ZNF592 ZPBP

Kinase: PRKCB (protein kinase C beta)
